Cell type: Acinar cells, Pancreas
Species: Homo sapiens
Database: ScType database
Tissue: Pancreas

Expressed markers (45):
PTF1A, PLA2G1B, CLPS, CPA2, CPB1, CELA3A, SPINK1, PRSS3, LYZ, AMY2B, REG1B, ANGPTL4, PDZK1IP1, SYCN, RNASE1, RARRES2, COXFA4L3, KLK1, CELA2A, MUC1, LGALS2, GSTA1, GSTA2, CTRB1, ANPEP,
CELA3B, GDF15, CXCL17, ZG16, CTRC, ALDOB, PRSS2, CELA1, CFB, PNLIP, PNLIPRP1, AKR1C3, OLFM4, CEL, CTRB2, REG1A, REG3A, CPA1, PRSS1, RBPJL
